econazole
Homo sapiens, DrugCentral

Targets (52):
- CHRM2 (cholinergic receptor muscarinic 2): pKi 5.936; gpcr
- CYP1A2 (cytochrome P450 family 1 subfamily A member 2): pIC50 6.523; enzyme
- CHRM1 (cholinergic receptor muscarinic 1): pKi 6.197; gpcr
- CYP2D6 (cytochrome P450 family 2 subfamily D member 6 (gene/pseudogene)): pIC50 6.398; enzyme
- HTR2C (5-hydroxytryptamine receptor 2C): pKi 5.202; gpcr
- CYP3A4 (cytochrome P450 family 3 subfamily A member 4): pIC50 7.301; enzyme
- ERBB2 (erb-b2 receptor tyrosine kinase 2): pIC50 4.857; kinase
- HTR2A (5-hydroxytryptamine receptor 2A): pKi 5.939; gpcr
- MC5R (melanocortin 5 receptor): pKi 4.431; gpcr
- CHRM4 (cholinergic receptor muscarinic 4): pKi 6.529; gpcr
- CYP17A1 (cytochrome P450 family 17 subfamily A member 1): pKi 6.49; enzyme
- HTR6 (5-hydroxytryptamine receptor 6): pKi 5.296; gpcr
- HTR1A (5-hydroxytryptamine receptor 1A): pKi 5.034; gpcr
- HRH2 (histamine receptor H2): pKi 5.805; gpcr
- SLC6A2 (solute carrier family 6 member 2): pKi 5.617; transporter
- CYP2C9 (cytochrome P450 family 2 subfamily C member 9): pIC50 6.699; enzyme
- DRD3 (dopamine receptor D3): pKi 5.792; gpcr
- ADRA2A (adrenoceptor alpha 2A): pKi 5.79; gpcr
- TACR2 (tachykinin receptor 2): pKi 5.697; gpcr
- ADORA2A (adenosine A2a receptor): pKi 5.086; gpcr
- ACHE (acetylcholinesterase (Yt blood group)): pIC50 4.864; enzyme
- CYP51A1 (cytochrome P450 family 51 subfamily A member 1): pIC50 7.3; enzyme
- ADORA1 (adenosine A1 receptor): pKi 5.006; gpcr
- ADRA2B (adrenoceptor alpha 2B): pKi 5.572; gpcr
- ADRB1 (adrenoceptor beta 1): pKi 5.131; gpcr
- MMP9 (matrix metallopeptidase 9): pIC50 5.155; enzyme
- CNR1 (cannabinoid receptor 1): pKi 4.543; gpcr
- ADRA1D (adrenoceptor alpha 1D): pKi 5.359; gpcr
- OPRD1 (opioid receptor delta 1): pKi 6.294; gpcr
- DRD4 (dopamine receptor D4): pKi 5.485; gpcr
- DRD1 (dopamine receptor D1): pKi 5.336; gpcr
- CYP8B1 (cytochrome P450 family 8 subfamily B member 1): pIC50 6.51; enzyme
- MC3R (melanocortin 3 receptor): pKi 4.503; gpcr
- CHRM3 (cholinergic receptor muscarinic 3): pKi 6.421; gpcr
- TACR1 (tachykinin receptor 1): pKi 5.189; gpcr
- ORAI1 (ORAI calcium release-activated calcium modulator 1): pIC50 4.77; ion channel
- DRD2 (dopamine receptor D2): pKi 5.37; gpcr
- OPRM1 (opioid receptor mu 1): pKi 5.636; gpcr
- FYN (FYN proto-oncogene, Src family tyrosine kinase): pIC50 4.916; kinase
- ADRB3 (adrenoceptor beta 3): pKi 5.336; gpcr
- CYP2C19 (cytochrome P450 family 2 subfamily C member 19): pIC50 7.398; enzyme
- HTR2B (5-hydroxytryptamine receptor 2B): pKi 5.362; gpcr
- IDO1 (indoleamine 2,3-dioxygenase 1): pIC50 5.09; enzyme
- SLC6A3 (solute carrier family 6 member 3): pKi 6.178; transporter
- EGFR (epidermal growth factor receptor): pIC50 4.489; kinase
- NPY2R (neuropeptide Y receptor Y2): pKi 4.959; gpcr
- TBXAS1 (thromboxane A synthase 1): pIC50 7.538; enzyme
- OPRK1 (opioid receptor kappa 1): pKi 5.463; gpcr
- SIGMAR1 (sigma receptor chaperone 1): pKi 5.052; membrane receptor
- MDH1 (malate dehydrogenase 1): pIC50 4.6; enzyme
- SLC6A4 (solute carrier family 6 member 4): pKi 6.648; transporter
- ADORA3 (adenosine A3 receptor): pKi 5.736; gpcr
